microRNA: mmu-miR-12192-5p
Species: Mus musculus
Database: DIANA-TarBase v9

Targets supported by HITS-CLIP (1):
- Scd2 (stearoyl-Coenzyme A desaturase 2)
